GOBP_REGULATION_OF_LEUKOCYTE_TETHERING_OR_ROLLING
Mus musculus, MSigDB 2026.2.Mm, GO biological process

regulation of leukocyte tethering or rolling

Exact source: GO:1903236

Members (22):
Capn1, Ccl21a, Ccl21b, Ccl25, Ccl28, Ccr2, Chst2, Chst4, Cxcl12, Elane, Fut4, Fut7, Fut9, Gcnt1, Gp1ba, Itga4, Pawr, Ptafr, Sele, Sell, Selp, St3gal4
